Organism: Bos taurus
Source: Gene Ontology annotations
Aspect: cellular component
Evidence codes: IBA biological aspect of ancestor; IEA electronic annotation; ISS sequence or structural similarity

Genes annotated directly (9):
- AEBP2 (AE binding protein 2): part of, ISS; IBA; IEA
- DNMT3L (DNA methyltransferase 3 like): colocalizes with, IEA
- EED (embryonic ectoderm development): part of, IEA; ISS; IBA
- EPOP (elongin BC and polycomb repressive complex 2 associated protein): colocalizes with, IEA
- EZH1 (enhancer of zeste 1 polycomb repressive complex 2 subunit): part of, ISS; IBA; IEA
- RBBP4 (RB binding protein 4, chromatin remodeling factor): part of, IEA; ISS; IBA
- RBBP7 (RB binding protein 7, chromatin remodeling factor): part of, ISS; IBA
- SIRT1 (sirtuin 1): colocalizes with, IEA
- SUZ12 (SUZ12 polycomb repressive complex 2 subunit): part of, IBA; IEA

Genes annotated directly: part of, IEA (4):
PHF1, PHF19, HDAC2, EZH2

GO term: ESC/E(Z) complex
A multimeric protein complex that can methylate lysine-27 and lysine-9 residues of histone H3. In Drosophila the core subunits of the complex include ESC, E(Z), CAF1 (NURF-55) and SU(Z)12. In mammals the core subunits of the complex include EED, EZH2, SUZ12 and RBBP4.
Identifier: GO:0035098
Synonyms: Extra Sex Combs/Enhancer of Zeste complex; polycomb repressive complex 2; PRC2 complex
Parent terms: is a PcG protein complex; is a histone methyltransferase complex
